Organism: Rattus norvegicus
Source: Alliance of Genome Resources disease annotations
Evidence codes: IEA electronic annotation

Associated genes (1):
- Unc13a (unc-13 homolog A): implicated via orthology, IEA based on UNC13A (Hsa)

Disease: intellectual developmental disorder with seizures and dysmorphic facies
An autosomal dominant intellectual developmental disorder characterized by mildly impaired intellectual development, learning difficulties, and early-onset seizures that are well controlled by medication that has material basis in heterozygous mutation in the UNC13A gene on chromosome 19p13.
Identifier: DOID:0061254
Parent terms: is a autosomal dominant intellectual developmental disorder
